GO term: D-alanine-D-alanine ligase activity
Species: Escherichia coli K-12
Database: Gene Ontology annotations
Description: Catalysis of the reaction: 2 D-alanine + ATP = D-alanyl-D-alanine + ADP + 2 H+ + phosphate.
Identifier: GO:0008716
Parent terms: is a acid-amino acid ligase activity
Aspect: molecular function
Evidence codes: IBA biological aspect of ancestor; IDA direct assay; IEA electronic annotation; IMP mutant phenotype

Genes annotated directly (2):
- ddlA (D-alanine--D-alanine ligase A): enables, IDA PMID:1993184; IEA; IBA
- ddlB (D-alanine--D-alanine ligase B): enables, IDA PMID:1554356; IDA PMID:1993184; IMP PMID:8756703; IEA; 1 more
